Gene set: Human rhinovirus A62 2C
Species: Homo sapiens
Database: Enrichr library Virus-Host PPI P-HIPSTer 2020
Set type: human proteins that interact, or are predicted to interact, with a virus or viral protein
Resource: http://phipster.org/

Genes (18):
ATM BRCA1 FN1 GRB2 ILK PSMC4 PSMC6 RAD23B SRC STAT1 STAT3 TAP2 TERF1 TERF2 TK1 UBC UBD VCP
